Organism: Mus musculus
Source: MSigDB 2026.2.Mm, Mammalian Phenotype Ontology

Members (17):
- Clps (colipase, pancreatic)
- Ctsl (cathepsin L)
- Cyp7a1 (cytochrome P450, family 7, subfamily a, polypeptide 1)
- Dsg4 (desmoglein 4)
- Edar (ectodysplasin-A receptor)
- Ercc2 (excision repair cross-complementing rodent repair deficiency, complementation group 2)
- Fgf7 (fibroblast growth factor 7)
- Gjb6 (gap junction protein, beta 6)
- Krt10 (keratin 10)
- Krt33a (keratin 33A)
- Krt71 (keratin 71)
- Mecp2 (methyl CpG binding protein 2)
- Mpzl3 (myelin protein zero-like 3)
- Pzp
- Scd2 (stearoyl-Coenzyme A desaturase 2)
- Vangl1 (VANGL planar cell polarity 1)
- Zdhhc21 (zinc finger, DHHC domain containing 21)

Gene list: MP_GREASY_COAT
fur is oily in appearance or texture
Exact source: MP:0003849
